cellular response to sulfur dioxide
Saccharomyces cerevisiae S288C, Gene Ontology annotations

Any process that results in a change in state or activity of a cell (in terms of movement, secretion, enzyme production, gene expression, etc.) as a result of a sulfur dioxide (SO2) stimulus.

Identifier: GO:0071252
Parent terms: is a response to sulfur dioxide; is a cellular response to oxygen-containing compound
Aspect: biological process
Evidence codes: IMP mutant phenotype

Genes annotated directly (1):
- COM2 (Com2p): involved in, IMP PMID:31799324
